Disease: Mastitis-metritis-agalactia syndrome
Species: Homo sapiens
Database: DisGeNET, all sources
UMLS: C0276096
Class: Disease or Syndrome

Score 0.1 to 0.3 (1):
MMUT

Score below 0.1, mostly text-mined (22):
- PIK3CA (phosphatidylinositol-4,5-bisphosphate 3-kinase catalytic subunit alpha)
- MMACHC (metabolism of cobalamin associated C)
- FGF21 (fibroblast growth factor 21)
- MMAA (metabolism of cobalamin associated A)
- MMAB (metabolism of cobalamin associated B)
- AAVS1 (adeno-associated virus integration site 1)
- AFP (alpha fetoprotein)
- CD34 (CD34 molecule)
- GPD2 (glycerol-3-phosphate dehydrogenase 2)
- IL1B (interleukin 1 beta)
- LCN2 (lipocalin 2)
- PCCA (propionyl-CoA carboxylase subunit alpha)
- ROS1 (ROS proto-oncogene 1, receptor tyrosine kinase)
- TAT (tyrosine aminotransferase)
- TBX1 (T-box transcription factor 1)
- TNF (tumor necrosis factor)
- TSC2 (TSC complex subunit 2)
- PSAT1 (phosphoserine aminotransferase 1)
- ARID4B (AT-rich interaction domain 4B)
- MCEE (methylmalonyl-CoA epimerase)
- NAGS (N-acetylglutamate synthase)
- MIR9-1 (microRNA 9-1)
